Compound: MAGNESIUM
Species: Homo sapiens
Database: DSigDB
Evidence: text mining of abstracts

Genes named with it (105):
- AAA1 (aortic aneurysm, familial abdominal 1): PMID 20223208, 22491058, 20223218, 23836887, 24607574, 21148420
- ABCA1 (ATP binding cassette subfamily A member 1): PMID 24824358, 20056734, 20056734, 22669481, 24853428
- ACE (angiotensin I converting enzyme): PMID 23106292, 21466419, 23074627, 24627717, 21212164, 22916342
- ACOX2 (acyl-CoA oxidase 2): PMID 22411823, 23738001, 23738001, 23790832, 23790832, 23725637
- ACSM3 (acyl-CoA synthetase medium chain family member 3): PMID 21748496, 21489317, 23091662, 22059101, 23618347, 22966500
- AGT (angiotensinogen): PMID 23526071, 22104091, 21419319, 20581087, 24776766, 22446001
- ALB (albumin): PMID 20557085, 21550673, 23734769, 20955283, 24307942, 23090758
- APP (amyloid beta precursor protein): PMID 20413885, 20413885, 22901676, 24585947, 23658180, 23658180
- ARSA (arylsulfatase A): PMID 21716962, 22778886, 23094900, 23333201, 21974796, 22973352
- ARSH (arylsulfatase family member H): PMID 24804075, 24426021, 21182430, 21391790, 23484100, 22493162
- ASRGL1 (asparaginase and isoaspartyl peptidase 1): PMID 21584658, 21509454, 23117035, 19808077, 24433888, 22089767
- ATP1B1 (ATPase Na+/K+ transporting subunit beta 1): PMID 20593142, 23940041, 22372406, 22491058, 22491058, 23738001
- ATP4A (ATPase H+/K+ transporting subunit alpha): PMID 20856115, 22337212, 21569071, 22762246, 24299323, 23760932
- ATP8A2 (ATPase phospholipid transporting 8A2): PMID 21708941, 20223208, 20095588, 21699496, 23548701, 23291108
- AURKB (aurora kinase B): PMID 25084658, 24516463, 21506533, 22334660, 22334660, 24167688
- BTF3P11 (basic transcription factor 3 pseudogene 11): PMID 20811796, 20796178, 19784545, 24586847, 24529565
- CA3 (carbonic anhydrase 3): PMID 22401823, 22496530, 24824683, 24550458, 20359438
- CASR (calcium sensing receptor): PMID 20705733, 24705762, 22997254, 23360827, 23080188, 23856264
- CEACAM1 (CEA cell adhesion molecule 1): PMID 20810356, 24046258, 22093035, 22995212, 21995670, 24672557
- CFB (complement factor B): PMID 23470548, 23190753, 23474403, 21302556, 23891832, 23506443
- CLDN16 (claudin 16): PMID 20625291, 20511716, 20511716, 20616717, 21848011, 21848011
- CLDN19 (claudin 19): PMID 20616717, 23301036, 23301036, 21653632, 21186073, 21791920
- CNNM2 (cyclin and CBS domain divalent metal cation transport mediator 2): PMID 22399287, 22399287, 21393841, 21397062, 23343670, 23027747
- CNNM4 (cyclin and CBS domain divalent metal cation transport mediator 4): PMID 24339795, 24194943, 21393841, 23027747, 20700443
- CXXC1 (CXXC finger protein 1): PMID 24940056, 24353877, 23498262, 23229924, 20696983, 25006378
- CYLD (CYLD lysine 63 deubiquitinase): PMID 21384445, 24988123, 23811852, 24807043, 22812446, 24834880
- CYREN (cell cycle regulator of NHEJ): PMID 24418328, 20607440, 20700423, 24353705, 25021046
- DDR2 (discoidin domain receptor tyrosine kinase 2): PMID 23960051, 22031834, 22580537, 23812909, 20719712, 24103811
- EGF (epidermal growth factor): PMID 24959914, 24353324, 22670096, 20625291, 19937979, 22721845
- EGFR (epidermal growth factor receptor): PMID 23278401, 22409531, 22646904, 22646904, 21115601, 23430676
- ENO1 (enolase 1): PMID 24184815, 22437160, 22437160, 22437160, 20690637
- EPHB2 (EPH receptor B2): PMID 22183257, 20484120, 19937979, 23192020, 24853428
- F3 (coagulation factor III, tissue factor): PMID 19639519, 24423748, 20514485, 21976441, 21974796, 24814970
- F9 (coagulation factor IX): PMID 22904137, 22037356, 21976441, 20396936, 20587388, 21974796
- FGF23 (fibroblast growth factor 23): PMID 23608165, 24103811, 23146451, 23144073, 23144073, 23360827
- FOXC1 (forkhead box C1): PMID 21435181, 20177653, 24732453, 24586646, 24330694
- GGT2P (gamma-glutamyltransferase 2, pseudogene): PMID 20970569, 24818394, 20101423, 22946367, 23877632, 22141211
- GPX1 (glutathione peroxidase 1): PMID 24679929, 20935031, 23873295, 20352372, 21086547, 20569929
- GRIN2A (glutamate ionotropic receptor NMDA type subunit 2A): PMID 22536151, 23447622, 24504326, 20410362, 24055117, 22934986
- GRIN2B (glutamate ionotropic receptor NMDA type subunit 2B): PMID 20152120, 22536151, 23447622, 24549882, 20410362, 24206074
- HBB (hemoglobin subunit beta): PMID 24789475, 20451745, 20873390, 22882076, 23159429, 22728448
- HSD11B1 (hydroxysteroid 11-beta dehydrogenase 1): PMID 19906800, 21984404, 23193741, 21812620, 22777676, 23398528
- ICAM1 (intercellular adhesion molecule 1): PMID 24563429, 19903755, 21497778, 21497778, 22933437
- IGF1 (insulin like growth factor 1): PMID 23451261, 24152751, 21675994, 20190231, 23891908
- IGFBP1 (insulin like growth factor binding protein 1): PMID 22995212, 22995212, 24679929, 23938210, 24152751, 23076035
- IL10 (interleukin 10): PMID 20858169, 23816766, 23073360, 21284943, 22185916
- IL6 (interleukin 6): PMID 22611240, 22543737, 23798918, 23798918, 21799197, 21777040
- INS (insulin): PMID 21241290, 21221836, 21488144, 24322525, 24179883, 21159786
- IRF6 (interferon regulatory factor 6): PMID 23070157, 22487382, 22608546, 22939974, 22721845, 23590581
- KRIT1 (KRIT1 ankyrin repeat containing): PMID 24254124, 23705904, 23417096, 22773043, 23142130
- LDHA (lactate dehydrogenase A): PMID 19324346, 21074228, 21609130, 22141212, 21291896, 19951313
- LEP (leptin): PMID 22089767, 22127671, 24685968, 22933437, 24672546, 24149444
- LNPEP (leucyl and cystinyl aminopeptidase): PMID 21947671, 21627970, 22235507, 24550228, 23846901, 23846901
- LRSAM1 (leucine rich repeat and sterile alpha motif containing 1): PMID 22764195, 22104091, 21503667, 22846351, 20219826
- MAS1 (MAS1 proto-oncogene, G protein-coupled receptor): PMID 20066345, 21871785, 21803622, 22214975, 21433118, 21607278
- MINDY3 (MINDY lysine 48 deubiquitinase 3): PMID 23092679, 23623483, 23935637, 21545211, 23430676, 23199061
- MMEL1 (membrane metalloendopeptidase like 1): PMID 24105697, 19788514, 20669347, 19951313, 23802810
- MMP9 (matrix metallopeptidase 9): PMID 21169130, 21169130, 22206712, 22206712, 24563429, 24563429
- MPO (myeloperoxidase): PMID 22310734, 19656266, 22721827, 20430819, 25049749, 22610980
- MRS2 (magnesium transporter MRS2): PMID 21261624, 23628997, 23781956, 23732234, 21189701, 21191290
- MTG1 (mitochondrial ribosome associated GTPase 1): PMID 23782014, 23205906, 21205012, 21640800, 22527959, 23148511
- MTR (5-methyltetrahydrofolate-homocysteine methyltransferase): PMID 24250862, 23202962, 23930170, 21992813, 24188895, 24800044
- MUC7 (mucin 7, secreted): PMID 23789572, 23123245, 20228008, 22574415, 21197488, 23444748
- NDOR1 (NADPH dependent diflavin oxidoreductase 1): PMID 23447623, 23447622, 20097255, 24206074, 23357553, 24853428
- NONO (non-POU domain containing octamer binding): PMID 20487272, 23856264, 21179559, 21179559, 24576365
- NPHS1 (NPHS1 adhesion molecule, nephrin): PMID 22786865, 21566309, 21953119, 21585172, 20877956, 23953243
- OPTN (optineurin): PMID 24211732, 21777040, 20039145, 20600865, 23590581, 22403188
- PHETA1 (PH domain containing endocytic trafficking adaptor 1): PMID 22054940, 24243223, 23278530, 23075253, 23084761, 20688632
- PITX1 (paired like homeodomain 1): PMID 22231242, 21609903, 22535172, 25097624, 22020850, 24434304
- PLAT (plasminogen activator, tissue type): PMID 20412000, 24969949, 21977140, 22534672, 24619768, 24619768
- PLXNA3 (plexin A3): PMID 23506443, 22513990, 22691992, 24757600, 24584867, 23172839
- PNPLA3 (patatin like domain 3, 1-acylglycerol-3-phosphate O-acyltransferase): PMID 21773013, 23635368, 23285003, 22127671, 22933437, 24149444
- POMC (proopiomelanocortin): PMID 21835188, 21835188, 22406257, 22208725, 22285385, 21328275
- PRDX2 (peroxiredoxin 2): PMID 20348023, 21796205, 23538593, 21290295, 24062107
- PTH (parathyroid hormone): PMID 23482516, 23986148, 20567864, 24192818, 22669770, 20810356
- RAPGEF5 (Rap guanine nucleotide exchange factor 5): PMID 21422626, 23144073, 21832859, 22608801, 23080188, 21594582
- REXO1L1P (REXO1 like 1, pseudogene): PMID 21985469, 22610980, 21216027, 21787646, 24007815, 21530095
- RHO (rhodopsin): PMID 23760932, 21389222, 20410362, 21393841, 22483278, 23430676
- RNASEH2A (ribonuclease H2 subunit A): PMID 21381700, 19937979, 19937979, 24260592, 21284943, 22185916
- SCN5A (sodium voltage-gated channel alpha subunit 5): PMID 21847909, 20180042, 21290323, 19419784, 21926172
- SERPINA6 (serpin family A member 6): PMID 23018022, 23734769, 20219345, 22429988, 21114776, 23186954
- SERPINB2 (serpin family B member 2): PMID 20669347, 20669347, 21280127, 19783122, 24149444, 24149444
- SHBG (sex hormone binding globulin): PMID 24029865, 20228010, 22400262, 20804596, 21888642, 21675994
- SLC12A1 (solute carrier family 12 member 1): PMID 22104091, 20219826, 20219826, 20219826, 20217429
- SLC17A5 (solute carrier family 17 member 5): PMID 21509454, 19808077, 24291706, 23681836, 24380311, 24735592
- SLC25A20 (solute carrier family 25 member 20): PMID 20152124, 22573145, 21712570, 24717044, 22496530, 24824683
- SLC41A1 (solute carrier family 41 member 1): PMID 23844728, 23976986, 22970223, 22031603, 21199786
- SLC7A1 (solute carrier family 7 member 1): PMID 23623483, 23873295, 20352372, 21086547, 20569929, 20430819
- SNRPB (small nuclear ribonucleoprotein polypeptides B and B1): PMID 24632437, 22724155, 24607312, 24583521, 22324152
- SOD1 (superoxide dismutase 1): PMID 20542012, 21292280, 22560448, 23789618, 21043103, 24233213
- TAF8 (TATA-box binding protein associated factor 8): PMID 23965599, 19136164, 24528595, 22474384, 21366258
- TCP1 (t-complex 1): PMID 25080796, 21904825, 20662476, 23360827, 21528811, 22253535
- TNF (tumor necrosis factor): PMID 23351890, 23512150, 20207778, 21308667, 21799197, 21139128
- TNFAIP1 (TNF alpha induced protein 1): PMID 23719545, 21053707, 21119698, 20573800, 21496936, 22662168
- TP53 (tumor protein p53): PMID 20935146, 24753742, 21780161, 21497778, 23784082
- TRAPPC9 (trafficking protein particle complex subunit 9): PMID 23623110, 21694938, 20082560, 20146558, 22564301, 22530758
- TRPM6 (transient receptor potential cation channel subfamily M member 6): PMID 21951649, 24385424, 20221407, 20814221, 21284342, 24756720
- TRPM7 (transient receptor potential cation channel subfamily M member 7): PMID 23533657, 21627970, 22634382, 21951649, 24385424, 20221407
- TRPV5 (transient receptor potential cation channel subfamily V member 5): PMID 24092847, 21691056, 22378246, 23774784, 23142866
- TSC1 (TSC complex subunit 1): PMID 21896412, 24645554, 24683481, 23328711, 23328711, 20411059
- TTR (transthyretin): PMID 24423748, 23193741, 24559012, 23165564, 22898630
- TYRP1 (tyrosinase related protein 1): PMID 21290323, 22846351, 23468207, 24296135, 21940450, 21179559
- USO1 (USO1 vesicle transport factor): PMID 23123030, 21719932, 19859706, 21904850, 22948239, 21729335
- WDTC1 (WD and tetratricopeptide repeats 1): PMID 20095588, 21762000, 23738001, 20223218, 22234747, 22467878
- ZNF143 (zinc finger protein 143): PMID 23827614, 23910345, 23455162, 23533371, 24295089, 21487175
